Compound: ASTAXANTHIN
Species: Homo sapiens
Database: Probes & Drugs

Targets (7):
- PMP22 (peripheral myelin protein 22): biochemical pActivity 4.07
- FTL (ferritin light chain): biochemical pActivity 4.65
- GMNN (geminin DNA replication inhibitor): biochemical pActivity 4.45
- NFO: biochemical pActivity 5.2
- LMNA (lamin A/C): biochemical pActivity 5.03
- MAPT (microtubule associated protein tau): biochemical pActivity 5.5
- APEX1 (apurinic/apyrimidinic endodeoxyribonuclease 1): biochemical pActivity 4.4
